Saos-2
Homo sapiens, Harmonizome dataset Sanger Dependency Map Cancer Cell Line Proteomics

cell line derived from Osteosarcoma Tumour (Cell Model Passports, SIDM01084)

Link: https://cellmodelpassports.sanger.ac.uk/passports/SIDM01084
Set type: cell line
Association: gene-cell line associations by differential expression of genes across cell lines
Measurement: protein expression by mass spectrometry

Higher abundance (100):
ACADM, ADAM1A, AKAP17A, ALPL, ANKLE2, ARHGAP30, ATAD2, ATAD3A, ATAD3B, ATG9A, BCKDHA, BCKDHB, CCDC47, CNN3, COL12A1, COL5A1, COL5A2, COL6A1, CRNKL1, CRTAP, CTHRC1, CTSH, DBT, DHX33, DOCK2,
EHMT1, ENDOG, FIP1L1, FKBP7, GGT7, GLB1, GNA13, GPC1, GTF3C1, GTF3C3, GUSB, HS2ST1, HSD17B10, HSPB6, ITGA4, KIDINS220, KIF15, LOC100131158, LOC105376559, LOC442389, LRP10, LSS, LUZP1, MDC1, MECP2,
MRC2, MTHFD1L, OGFOD3, OSBPL5, P3H1, P4HA1, P4HA2, P4HTM, PCDHB4, PCNT, PDIA6, PIGS, PLOD1, PLOD2, PLOD3, POFUT2, POGZ, PPP2R5E, PPP4R2, PRKAR2A, PRPF39, PTBP2, RAB11FIP5, RAB39A, RBM5,
RCC1, SF3B6, SHROOM3, SLC25A13, SNRPB2, SNX4, SON, SPCS2, STEAP3, STIM1, SUGP2, SWAP70, TGFB1, TMEM192, TMX1, TRA2A, UBN1, UBXN6, USP36, VAMP4, YEATS2, ZMYM2, ZMYND8, ZNF296, ZNF326

Lower abundance (99):
RAPGEF2, OR4A7P, THOP1, EIF5A, CCNY, SNIP1, CCNA2, DDX55, CSNK1A1, PEX19, NDRG2, LOC100653005, LOC100507393, HNRNPF, DRG1, DSN1, PPIA, CCDC6, AP3M1, AGFG1, MTG1, TRAPPC5, SHC1, PPP4C, POU2F1,
EIF2D, ANKRD17, TSN, LASP1, NFATC2, CDC42SE1, RPL17, FAM114A2, SAAL1, ZNF706, HMGCS1, C1orf174, EHD2, TNPO3, AFG2B, C15orf40, LGALS3, ACSL4, RAC1, ZFC3H1, PEF1, LSM1, MB, RNASEH2A, SCAMP2,
AFG2A, TATDN1, BPGM, GSPT2, GPX1, NT5E, NEK9, UBE2E1, CPNE3, PELO, LYPLAL1, GSK3B, RPL27A, SLC38A2, MAP7, MRPL20, CSGALNACT2, NMT1, HMBS, SEC61A1, ABI1, PROCR, TCEA1, RNY3P2, TUBB4B,
RPP30, TCL1A, MAPK3, SYAP1, PIWIL1, PRDX2, EHHADH, CLINT1, BTK, IDI1, LYN, THYN1, GHDC, RPL23A, CYP24A1, UBLCP1, PCNP, PCBP4, INIP, IFIT5, RPL21, THOC2, UTP6, CHMP1B
